Organism: Homo sapiens
Source: ChEA3 tissue library, other lower GI
Content: genes co-expressed with the factor in samples of this tissue

Co-expressed genes (300):
CDIP1, LY6E, OLFML3, RTL8C, HOXD11, CSDC2, ST6GALNAC4, PDLIM2, PLCD1, CDKN2C, OSR2, FXYD5, SERPINF1, ADISSP, TMEM109, PLPP1, TMEM256-PLSCR3, OSBPL5, CALHM2, PCOLCE, SNAPC2, NACAD, CD248, THY1, APBB1,
FKBP7, FKBP11, RGS16, TGFB1I1, NRSN2, EMP3, UBE2L6, APEX1, APOC1, TCEAL1, SELENOM, FBXO17, S100A4, RP5-860F19.8, SYDE1, DLGAP4, PKIG, LDOC1, EBF4, FHL3, ADRA2C, APOD, KCTD17, FAM86C2P, TSPAN9,
STMN3, SNHG32, GAA, SHISA4, ARHGAP1, CLEC3B, PDE4A, ECSIT, RPL37A, AVPI1, PRAF2, OXA1L, HAND2, SHMT2, CARD9, RHOG, EFEMP2, NUMBL, MSC, ABHD8, CNPY4, CDK4, NAB2, GLMP, TCEA2,
SNX8, SNAP47, MRPL10, GYPC, VASN, S100A3, PLPPR2, KCNK4, EFS, COLEC11, NOB1, MANBAL, PODNL1, RPLP2, S100A6, GNL1, ANKRD13B, TMEM198B, FBLN2, UROD, KLK8, MXRA8, CPT1C, CD99, PTN,
IFI27L2, CHCHD10, MAGEH1, MEIS3, ST3GAL3, CNN2, FXYD1, F10, RTN2, MID1IP1, FIBP, RBP1, KCNAB3, SNX21, CPZ, FBLN7, PIANP, NLE1, NAA80, RPLP1, MAMSTR, SYNGR1, GLIPR2, TCEAL4, SERPINH1,
CLIP3, B4GAT1, STRA6, COPZ2, ALKBH2, EMD, MFGE8, STX10, AP2A1, NCKAP5L, AHDC1, CDC42EP1, HAAO, EIF3H, DBN1, HSPB2, RBM42, GPC1, ISLR, RAB34, TSPAN4, PES1, AC027612.6, EHD2, IMPDH2,
RPL36A, PRSS21, RP11-136C24.3, RIPOR1, KIF26A, PPP1R14A, HS1BP3, GPX7, SEC61B, RARG, BCORL1, TCEAL3, RPL32, TRIP6, G6PD, TAB1, CHST14, PDLIM4, TUBB6, FNDC4, CAVIN3, EDC3, CCDC106, CCDC184, FABP5,
PRCC, VAMP5, CORO2B, TIMM22, POLD2, CCDC97, PLEKHF1, WDR46, PROCR, MARK4, GAL3ST4, RARRES2, STING1, MYC, SSC5D, LYNX1, GSTM5, LRPAP1, ERAL1, GPBAR1, CUEDC2, PRKACA, GRHPR, MAD2L2, RNH1,
PDLIM7, RBMX2, DDAH2, HVCN1, SPON2, RP11-196G11.1, COPS7A, ROR2, DCTN2, CDC42EP2, DAXX, TWIST2, AP002381.2, CYB5R3, SLC2A8, FBLIM1, RPP25, EGLN2, RAB7B, SIGMAR1, ZC3HC1, RAMP1, NDUFS4, ZNF385A, MRPL9,
AGPAT1, URM1, PEMT, ZYX, RP11-231P20.6, COX7A1, DCTN3, CNRIP1, AIP, NPC2, RAB3IL1, AAR2, WNT2, PDLIM1, BMP1, REXO2, APOBEC3C, B3GAT3, LHPP, PIGT, LINC02572, ASPHD1, FKBP10, NXN, PTH1R,
RTL8A, RPL8, NRXN2, AEBP1, CENPO, PGAM1, RPSAP50, CD99L2, RNF25, TOX2, RPL5, PLPP7, EIF3F, C11orf68, GPR137, B4GALT7, THG1L, IKBKG, SMOX, TMEM120A, MLF2, CCDC86, HSPB6, STAR, TMEM14C,
METAP1D, EEFSEC, P4HA2, HSPB2-C11orf52, VEGFB, MARVELD1, ACTBP7, YIF1A, SCAMP3, DMAC2, RPS11P5, NFKBIL1, NEFH, NT5C3B, STARD3, CMC4, NKAIN3, RPRM, NPM3, BPIFA2, RPL35A, STOML2, CH17-140K24.8, TMEM204, NUDT16L1

Transcription factor: KCNIP3 (potassium voltage-gated channel interacting protein 3)
